regulation of Rho-dependent protein serine/threonine kinase activity (GO:2000298)
Mus musculus, miEAA, GO Annotations indirect mature

microRNAs (1):
mmu-miR-124-3p
